Organism: Homo sapiens
Source: CellMarker 2.0
Tissue: Liver
Condition: Combined hepatocellular carcinoma and cholangiocarcinoma

Marker genes (1):
- CD8A (CD8 subunit alpha): reported as CD8; experiment (PMID 32508015)

Cell type: T‐killer cell, Liver, Combined hepatocellular carcinoma and cholangiocarcinoma
Papers: The distribution of immune cells within combined hepatocellular carcinoma and cholangiocarcinoma predicts clinical outcome. Clinical and translational medicine 2020 (PMID 32508015)
